# GOBP_NEGATIVE_REGULATION_OF_CHOLESTEROL_METABOLIC_PROCESS

Organism: Mus musculus
Source: MSigDB 2026.2.Mm, GO biological process

negative regulation of cholesterol metabolic process

Members (8):
Apoe, Ch25h, Chlsn, Erlin1, Erlin2, Idi2, Insig1, Marchf6

Exact source: GO:0090206
